Organism: Rattus norvegicus
Source: Gene Ontology annotations
Aspect: biological process
Evidence codes: ISO sequence orthology

Genes annotated directly (2):
- Hmgn1 (high mobility group nucleosome binding domain 1): acts upstream of or within, ISO
- Hmgn2 (high mobility group nucleosomal binding domain 2): acts upstream of or within, ISO

Further genes annotated to more specific terms (12):
Ascl1, Msx1, Sox5, Nodal, Rbpj, Serpine2, Hes1, Hes3, Gdpd5, Nr2e1, Fgf9, Pax6

GO term: regulation of development, heterochronic
Any process that modulates the consistent predetermined time point at which an integrated living unit or organism progresses from an initial condition to a later condition and the rate at which this time point is reached.
Identifier: GO:0040034
Synonyms: heterochronic regulation of development; temporal regulation of development
Parent terms: is a regulation of developmental process
Child terms with annotated genes: regulation of timing of cell differentiation (12)
